Organism: Homo sapiens
Source: Harmonizome dataset GeneRIF Biological Term Annotations
Set type: biological term
Association: gene-biological term associations from literature-supported statements describing functions of genes
Measurement: association by literature curation

Genes (11):
- ATM (ATM serine/threonine kinase)
- AURKA (aurora kinase A)
- CDKN2A (cyclin dependent kinase inhibitor 2A)
- CHEK2 (checkpoint kinase 2)
- ERCC2 (ERCC excision repair 2, TFIIH core complex helicase subunit)
- HDGFL3 (HDGF like 3)
- MYC (MYC proto-oncogene, bHLH transcription factor)
- PRDX1 (peroxiredoxin 1)
- RAD51 (RAD51 recombinase)
- TP53 (tumor protein p53)
- XRCC1 (X-ray repair cross complementing 1)

Gene set: radio
